MUL1
Homo sapiens, Enrichr library BioPlex 2017

Set type: proteins that physically interact with the named protein or belong to its complex
Resource: http://bioplex.hms.harvard.edu/

Genes (16):
- ARMC6 (armadillo repeat containing 6)
- ATRIP (ATR interacting protein)
- BZW2 (basic leucine zipper and W2 domains 2)
- CNGA3 (cyclic nucleotide gated channel subunit alpha 3)
- ERAP1 (endoplasmic reticulum aminopeptidase 1)
- GSDME (gasdermin E)
- GUCY1B1 (guanylate cyclase 1 soluble subunit beta 1)
- HAUS7 (HAUS augmin like complex subunit 7)
- PEX19 (peroxisomal biogenesis factor 19)
- PPP6R2 (protein phosphatase 6 regulatory subunit 2)
- RANBP6 (RAN binding protein 6)
- SCN3B (sodium voltage-gated channel beta subunit 3)
- SLC39A12 (solute carrier family 39 member 12)
- SLC39A4 (solute carrier family 39 member 4)
- TBC1D9 (TBC1 domain family member 9)
- TRHDE (thyrotropin releasing hormone degrading enzyme)
